# GOBP_FEMALE_MEIOSIS_I

Organism: Homo sapiens
Source: MSigDB 2026.2.Hs, GO biological process

female meiosis I

Members (7):
- TRIM75 (tripartite motif containing 75)
- BRME1 (break repair meiotic recombinase recruitment factor 1)
- DMC1 (DNA meiotic recombinase 1)
- MEIOB (meiosis specific with OB-fold)
- HSF2BP (heat shock transcription factor 2 binding protein)
- NDC80 (NDC80 kinetochore complex component)
- MEIOC (meiosis specific with coiled-coil domain)

Exact source: GO:0007144
